# siRNA-mediated gene silencing by mRNA destabilization

Organism: Drosophila melanogaster
Source: Gene Ontology annotations
Aspect: biological process
Evidence codes: IDA direct assay; IMP mutant phenotype

An siRNA-mediated post-transcriptional gene silencing pathway in which small interfering RNAs (siRNAs) direct the cleavage of target mRNAs. Once incorporated into a RNA-induced silencing complex (RISC), an siRNA will typically direct cleavage by base pairing with perfect or near-perfect complementarity to the target mRNA.

Genes annotated directly (1):
- AGO2 (Argonaute 2): involved in, IDA PMID:16287716; IMP (part of RNAi-mediated antiviral immune response) PMID:30308158

Identifier: GO:0090625
Synonyms: mRNA cleavage involved in gene silencing by siRNA; mRNA destabilization-mediated gene silencing by siRNA
Parent terms: is a mRNA destabilization; is a siRNA-mediated post-transcriptional gene silencing
